Organism: Bos taurus
Source: Gene Ontology annotations
Aspect: biological process
Evidence codes: IBA biological aspect of ancestor; IEA electronic annotation; ISS sequence or structural similarity

Genes annotated directly (2):
- GLRA1 (glycine receptor alpha 1): involved in, ISS
- INSYN1 (inhibitory synaptic factor 1): involved in, ISS; IBA; IEA

GO term: inhibitory postsynaptic potential
A process that causes a temporary decrease in postsynaptic membrane potential due to the flow of negatively charged ions into the postsynaptic cell. The flow of ions that causes an IPSP is an inhibitory postsynaptic current (IPSC) and makes it more difficult for the neuron to fire an action potential.
Identifier: GO:0060080
Synonyms: regulation of inhibitory post-synaptic membrane potential
Parent terms: is a regulation of postsynaptic membrane potential; part of chemical synaptic transmission, postsynaptic
